Set: Abnormal Stomach Position Or Orientation MP:0010807
Species: Mus musculus
Database: Enrichr library MGI Mammalian Phenotype Level 4 2024
Set type: genes associated with a phenotype
Resource: http://www.informatics.jax.org/

Genes (10):
Cited2 Dnah11 Foxj1 Megf8 Mks1 Nodal Pbx1 Pitx2 Pkd2 Zic3
